Organism: Mus musculus
Source: singleCellBase
Tissue: Hypothalamus

Markers, PMID 31626771 (1):
Esr1

Markers, PMID 31626771 (1):
Esr1

Markers, PMID 31626771 (1):
- Esr1 (estrogen receptor 1 (alpha))

Markers, PMID 30941008 (1):
- Stmn3 (stathmin-like 3)

Markers, PMID 32868762 (1):
Slc321

Markers, PMID 32868762 (1):
Slc17a6

Cell type: Neural cells, Hypothalamus
Subtypes: Glutamatergic neurons; Neuronal cells; Gabaergic neurons
Papers: Multimodal Analysis of Cell Types in a Hypothalamic Node Controlling Social Behavior | Tanycyte-Independent Control of Hypothalamic Leptin Signaling | The cellular and molecular landscape of hypothalamic patterning and differentiation from embryonic to late postnatal development
